Gene list: 11-Deoxycorticosterone
Species: Homo sapiens
Database: Harmonizome dataset MW Enzyme Metabolite Associations
Link: https://www.kegg.jp/entry/C03205
Set type: metabolite
Association: protein-metabolite associations from low-throughput or high-throughput metabolomics studies
Measurement: association by data aggregation

Genes (8):
- CYP11B1 (cytochrome P450 family 11 subfamily B member 1)
- CYP11B2 (cytochrome P450 family 11 subfamily B member 2)
- CYP21A2 (cytochrome P450 family 21 subfamily A member 2)
- HSD3B1 (hydroxy-delta-5-steroid dehydrogenase, 3 beta- and steroid delta-isomerase 1)
- HSD3B2 (hydroxy-delta-5-steroid dehydrogenase, 3 beta- and steroid delta-isomerase 2)
- SRD5A1 (steroid 5 alpha-reductase 1)
- SRD5A2 (steroid 5 alpha-reductase 2)
- SRD5A3 (steroid 5 alpha-reductase 3)
